# Overhanging nasal tip

Organism: Homo sapiens
Source: Human Phenotype Ontology gene annotations

Positioning of the nasal tip inferior to the nasal base.

Genes with this phenotype in their diseases (7):
- COG4 (component of oligomeric golgi complex 4): Microcephalic osteodysplastic dysplasia, Saul-Wilson type (ORPHA:85172, very frequent)
- ATN1 (atrophin 1): congenital hypotonia, epilepsy, developmental delay, and digital anomalies (OMIM:618494)
- TCF4 (transcription factor 4): Pitt-Hopkins syndrome (ORPHA:2896, very frequent)
- SIN3A (SIN3 transcription regulator family member A): chromosome 15q24 deletion syndrome (OMIM:613406, 1/11)
- MAPKAPK5 (MAPK activated protein kinase 5): neurocardiofaciodigital syndrome (OMIM:619869, 2/3)
- TGFB3 (transforming growth factor beta 3): Rienhoff syndrome (OMIM:615582, 1/1)
- PRKACA (protein kinase cAMP-activated catalytic subunit alpha): cardioacrofacial dysplasia 1 (OMIM:619142, 1/2)

Identifier: HP:0011833
Synonyms: Drooping nasal tip; Hooked tip of nose; Low hanging nasal tip; Nasal tip, overhanging
Parent terms: is a Abnormal nasal tip morphology
